Organism: Homo sapiens
Source: miEAA, NPInter mature

microRNAs (4):
hsa-miR-595, hsa-miR-644a, hsa-miR-497-3p, hsa-miR-147a

microRNA set: APOH
